Organism: Homo sapiens
Source: GenCC gene-disease validity submissions

Genes (1):
- DUT (deoxyuridine triphosphatase): strong (autosomal recessive, Labcorp Genetics (formerly Invitae)) PMID:28073829 PMID:33456446; strong (autosomal recessive, PanelApp Australia) PMID:28073829 PMID:35611808; supportive (autosomal recessive, Orphanet) PMID:28073829 PMID:35611808

Disease: bone marrow failure and diabetes mellitus syndrome
Identifier: MONDO:0859288
